microRNA set: GO0030198 extracellular matrix organization
Species: Mus musculus
Database: miEAA, miRWalk GO mature

microRNAs (44):
mmu-miR-149-5p, mmu-miR-7b-5p, mmu-miR-298-5p, mmu-miR-124-3p, mmu-miR-20a-5p, mmu-miR-1a-3p, mmu-miR-24-3p, mmu-miR-9-5p, mmu-miR-137-3p, mmu-miR-29a-3p, mmu-miR-21a-5p, mmu-miR-758-3p, mmu-miR-181a-5p, mmu-let-7b-5p, mmu-miR-125b-5p, mmu-miR-204-5p, mmu-miR-497a-5p, mmu-miR-320-3p, mmu-miR-15a-5p, mmu-miR-26a-5p, mmu-miR-16-5p, mmu-miR-223-3p, mmu-miR-135a-5p, mmu-miR-362-5p, mmu-miR-324-3p,
mmu-miR-212-3p, mmu-mir-483, mmu-miR-19b-3p, mmu-miR-297a-5p, mmu-miR-128-3p, mmu-mir-132, mmu-miR-351-5p, mmu-miR-219a-5p, mmu-miR-541-5p, mmu-miR-136-5p, mmu-miR-30e-5p, mmu-miR-29b-3p, mmu-miR-145a-5p, mmu-miR-103-3p, mmu-miR-17-5p, mmu-miR-132-3p, mmu-miR-34b-5p, mmu-miR-301b-3p, mmu-miR-340-5p
